# negative regulation of interleukin-4 production

Organism: Sus scrofa
Source: Gene Ontology annotations
Aspect: biological process
Evidence codes: IEA electronic annotation

Any process that stops, prevents, or reduces the frequency, rate, or extent of interleukin-4 production.

Genes annotated directly (3):
- FOXP3 (forkhead box P3): involved in, IEA
- LEF1 (lymphoid enhancer binding factor 1): involved in, IEA
- ZFPM1 (zinc finger protein, FOG family member 1): involved in, IEA

Identifier: GO:0032713
Synonyms: down regulation of interleukin-4 production; down-regulation of interleukin-4 production; downregulation of interleukin-4 production; negative regulation of IL-4 production
Parent terms: is a negative regulation of cytokine production; is a regulation of interleukin-4 production
Regulates: negatively regulates interleukin-4 production
